positive regulation of programmed cell death
Mus musculus, miEAA, miRPathDB GO Biological process mature

microRNAs (3):
- mmu-miR-125b-2-3p
- mmu-miR-2861
- mmu-miR-654-5p
